Organism: Homo sapiens
Source: ChEA3 tissue library, fibroblast
Content: genes co-expressed with the factor in samples of this tissue

Co-expressed genes (300):
EIF5AP3, ATP6V0E1P1, OPN1MW, SUGT1P2, AKIRIN2P1, RPSAP13, BANF1P1, IFIT1P1, MEPE, MLH3, RP13-210D15.9, CALML4, NRG4, E2F2, MTCO2P19, RP11-277I20.3, AGKP1, DCAF10, DCST2, UQCRHP3, HPS4, TRIM45, RPL23AP39, MTND2P16, IQCB1,
RPL23AP32, GPANK1, KRT90P, RP11-397A15.4, RP3-365I19.2, RASGRP4, RP11-314N13.10, ASIC3, MTFR1, MLYCD, AMZ2P1, ZFP69, SIRT4, RP1-73A14.1, RIOK1, NEMP2, ATAD5, KDM5A, MDH1B, KCNMB3, ITSN2, CRELD2, WHAMMP2, HMGB1P14, CTD-2613O8.1,
NPM1P9, TATDN2P2, RP11-70F11.2, NPIPA5, CEP97, SMIM35, DOP1A, VEZF1, MTUS2, TRNT1, RMI2, GRTP1, PRR5-ARHGAP8, USP43, NFE2L2, UBE2Q2P1, BRCA1, SLC4A5, SANBR, NPIPB5, RP11-8P13.1, PHLDB3, PHIP, DNAAF6, ANKRD36C,
SOWAHC, CCDC73, RP5-966M1.7, CD200R1L, PEX13, TM4SF19, RPS15AP10, RP11-391J13.1, TAF3, RBM4B, ZNF37BP, SAPCD1, RPS11P5, MROH8, BIN2, PSMF1, RPS14P4, CPT2, KB-1683C8.1, DAB1, PPP1R42, CEP295, ZNF793, FRMD5, CHAF1A,
ARHGEF19, RP11-757C15.4, ATP5PDP2, HNRNPCP8, MAK, WDR93, FCRL1, IL40, TTLL10, AKR1B15, USHBP1, DDX1, GOLGA6L22, CTB-1048E9.7, FAN1, WDR17, SHISAL2A, AC010886.2, BARX2, INIP, CENPU, RPS3AP40, GRAMD2A, RNGTT, MCCC2,
THRAP3, RP3-468K18.5, GALR1, MTHFD2L, STRAP, ADAMTS3, C8orf74, SMIM11B, AC009961.2, KLF3P1, RFXANK, ZFYVE16, TINCR, ADGRG4, NPIPB1P, STX1B, NSRP1, RP11-713H12.1, AC005017.2, RP11-397G5.2, IGHVII-23-1, FAR2P3, RP11-404E12.1, TRIT1, RPS6KA3,
DRC7, PRR4, LILRB1, IGHVII-20-3, TMPRSS2, FHIT, AIM2, CPAMD8, POU5F1P5, SLC33A1, CTB-134H23.3, ANKRD44, NFAM1, ANOS2P, RP11-347C12.1, SLC12A8, LRIT3, KRT42P, SLC2A8, RPS20P1, IL15RA, TMEM134, PNPLA1, MISO1, EEF1AKMT2,
RUSF1, DRAXIN, DIP2A, AC007969.5, SYNE4, AMD1P4, RPL21P41, SIDT2, CPNE5, VMAC, HCN3, ZNF876P, PHKB, MT1M, ZNG1F, NCR1, CHIT1, SLC17A4, CDADC1, ZNF583, DYNLT2B, IFNLR1, CEP250, IL2RA, RP11-555K12.1,
CICP12, HMGN1P10, CTSW, DDX46, RPS11P6, LY9, ANKRD30A, RP11-33A14.3, RP11-174O3.3, MYO1F, CHRNA7, CTD-2583A14.11, RPL23AP21, LSM6P2, HPSE, RILPL2, PEAR1, ACACB, USP14, CARF, PRR13P5, RP11-287D1.3, ATP1A2, SPG11, LHFPL6,
LL0XNC01-116E7.5, RP11-851M3.1, RP3-477M7.5, RP1-217P22.2, PXYLP1, ARL13A, CATSPERB, ZNF721, CA6, RPL32P34, MRPS33, C2orf15, POLR2H, AC002543.2, TEX13C, AC013429.4, MYL10, FUT6, NME9, LRG1, ALDH7A1, UNC13C, UBE2Q2P2, RP11-7G12.1, EIF3EP2,
GLB1L2, DUOX1, AC244489.1, GYG2, AC016691.2, DCDC1, ZNF554, MTCYBP22, NFKBID, DOC2B, ZBTB8A, FNTA, LYRM9, FTLP10, GSDMA, SHROOM4, RBM26, FPR2, TERB1, EBAG9, IGFL4, CCDC158, ANKK1, ZNF276, RP11-531F16.3,
MAGEB10, POP4, UNGP1, CCNHP1, SEPTIN12, RTN3P1, CD37, ANKRD36BP2, ZKSCAN3, ILDR2, ATP6V0D2, CCDC148, DIRAS2, TPT1P6, DNAJB13, NPIPA8, CCDC150, ZNF706, TRIM60, RP11-169L17.3, PCNX4, SULT1C4, C3orf49, CYP4V2, MRPS17P1

Transcription factor: ZNF717 (zinc finger protein 717)
